Organism: Homo sapiens
Source: Harmonizome dataset DisGeNET Gene-Disease Associations
Set type: disease
Association: gene-disease associations curated from genetic association studies
Measurement: genetic association by data aggregation from genome-wide association and other genetic association studies

Genes (33):
- GRM5 (glutamate metabotropic receptor 5)
- CHRNA6 (cholinergic receptor nicotinic alpha 6 subunit)
- CHRNA7 (cholinergic receptor nicotinic alpha 7 subunit)
- NCS1 (neuronal calcium sensor 1)
- CHRNA4 (cholinergic receptor nicotinic alpha 4 subunit)
- TH (tyrosine hydroxylase)
- CHRNA3 (cholinergic receptor nicotinic alpha 3 subunit)
- IL6 (interleukin 6)
- CHRNB4 (cholinergic receptor nicotinic beta 4 subunit)
- NPY (neuropeptide Y)
- WASF1 (WASP family member 1)
- CYP2A6 (cytochrome P450 family 2 subfamily A member 6)
- AHR (aryl hydrocarbon receptor)
- POMC (proopiomelanocortin)
- CHRNA1 (cholinergic receptor nicotinic alpha 1 subunit)
- CYP2E1 (cytochrome P450 family 2 subfamily E member 1)
- PPIG (peptidylprolyl isomerase G)
- TLR4 (toll like receptor 4)
- OPRM1 (opioid receptor mu 1)
- RPTOR (regulatory associated protein of MTOR complex 1)
- CHRNA5 (cholinergic receptor nicotinic alpha 5 subunit)
- DRD2 (dopamine receptor D2)
- CYP2B6 (cytochrome P450 family 2 subfamily B member 6)
- TAS2R16 (taste 2 receptor member 16)
- CHRNB3 (cholinergic receptor nicotinic beta 3 subunit)
- TAS2R38 (taste 2 receptor member 38)
- LYSMD3 (LysM domain containing 3)
- CDS1 (CDP-diacylglycerol synthase 1)
- PLEKHG1 (pleckstrin homology and RhoGEF domain containing G1)
- BDNF (brain derived neurotrophic factor)
- CXCL8 (C-X-C motif chemokine ligand 8)
- LCP1 (lymphocyte cytosolic protein 1)
- COMT (catechol-O-methyltransferase)

Gene list: Tobacco Dependence
disease cluster belonging to disease group unknown (Genetic Association Database)
Link: https://www.disgenet.org/browser/0/1/0/C0040332
